GO term: regulation of unsaturated fatty acid biosynthetic process
Species: Arabidopsis thaliana
Database: Gene Ontology annotations
Description: Any process that modulates the frequency, rate or extent of unsaturated fatty acid biosynthetic process.
Identifier: GO:2001279
Synonyms: regulation of unsaturated fatty acid anabolism; regulation of unsaturated fatty acid biosynthesis; regulation of unsaturated fatty acid formation; regulation of unsaturated fatty acid synthesis
Parent terms: is a regulation of fatty acid biosynthetic process
Regulates: regulates unsaturated fatty acid biosynthetic process
Child terms with annotated genes: positive regulation of unsaturated fatty acid biosynthetic process (2)
Aspect: biological process
Evidence codes: IMP mutant phenotype

Genes annotated directly (1):
- RFC3: acts upstream of or within, IMP

Further genes annotated to more specific terms (2):
MYB118, MYB115
